floppase activity (GO:0140328)
Mus musculus, miEAA, GO Annotations indirect mature

microRNAs (18):
- mmu-miR-144-3p
- mmu-let-7b-5p
- mmu-miR-1981-5p
- mmu-miR-142a-5p
- mmu-miR-33-3p
- mmu-miR-19b-3p
- mmu-miR-1971
- mmu-miR-425-5p
- mmu-miR-340-5p
- mmu-miR-24-3p
- mmu-miR-17-5p
- mmu-miR-9-5p
- mmu-miR-30a-5p
- mmu-miR-223-3p
- mmu-miR-26a-5p
- mmu-miR-33-5p
- mmu-miR-301b-3p
- mmu-miR-758-3p
